sodium channel activity
Caenorhabditis elegans, Gene Ontology annotations

Enables the energy-independent facilitated diffusion of a sodium ion through a transmembrane aqueous pore or channel.

Identifier: GO:0005272
Parent terms: is a monoatomic cation channel activity; is a sodium ion transmembrane transporter activity
Child terms with annotated genes: ligand-gated sodium channel activity (29)
Aspect: molecular function
Evidence codes: IEA electronic annotation; IMP mutant phenotype; ISS sequence or structural similarity

Genes annotated directly (2):
- flr-1 (amiloride-sensitive sodium channel family protein): enables, IEA; ISS PMID:9751741
- tmc-1 (Transmembrane channel-like protein 1): enables, IMP PMID:23364694

Genes annotated directly: enables, IEA (30):
acd-1, acd-2, acd-3, acd-4, acd-5, asic-1, asic-2, deg-1, degl-1, degl-2, degt-1, del-1, del-10, del-3, del-4, del-5, del-6, del-7, del-8, del-9, delm-1, delm-2, egas-1, egas-2, egas-3,
egas-4, mec-10, mec-4, unc-105, unc-8
